Organism: Mus musculus (genes given as human orthologs)
Source: Harmonizome dataset ChEA Transcription Factor Targets 2022
Set type: transcription factor
Association: target gene-transcription factor associations from low-throughput or high-throughput transcription factor functional studies
Measurement: association by data aggregation

Genes (2589):
A3GALT2, A4GALT, AAAS, AARD, AARS2, AARSD1, ABCB4, ABCB8, ABCC10, ABCD1, ABCD3, ABCD4, ABHD10, ABHD2, ABI3, ABL1, ABL2, ABLIM1, ACACA, ACBD5, ACCS, ACER2, ACP2, ACSF2, ACSF3,
ACSL1, ACTN1, ACTN4, ACTR1B, ACTR5, ACTR6, ADAM12, ADAM23, ADAMTS10, ADAMTS14, ADAMTSL1, ADAP1, ADAR, ADAT3, ADCK2, ADCY3, ADH5, ADIPOQ, ADK, ADNP, ADPRH, ADRB1, ADRB3, ADSL, AFG2A,
AFTPH, AGGF1, AGK, AGPAT2, AGPS, AHCY, AHDC1, AIFM1, AIMP1, AIMP2, AIP, AJAP1, AKAP12, AKAP7, AKIRIN2, AKR1D1, ALDH1B1, ALDH1L1, ALDOA, ALG10B, ALG14, ALKBH1, ALKBH3, ALPL, AMACR,
AMOTL2, AMPD3, ANAPC1, ANAPC13, ANAPC16, ANAPC7, ANGEL1, ANGEL2, ANKRD34A, ANKRD35, ANKRD36, ANKRD40, ANKRD52, ANKRD55, AP1M1, AP3B1, AP3B2, AP3M1, AP3M2, AP3S2, AP4E1, APBB2, APEX1, API5, APLF,
APLP2, APOD, APOE, APOL6, AQR, ARAP3, ARB2A, ARF3, ARF6, ARFRP1, ARHGAP11A, ARHGAP17, ARHGAP18, ARHGAP23, ARHGAP27, ARHGAP32, ARHGAP5, ARHGEF12, ARHGEF2, ARHGEF3, ARHGEF7, ARID1B, ARID4A, ARID5B, ARK2C,
ARL1, ARL13B, ARL15, ARL2BP, ARL4C, ARL4D, ARL5B, ARL5C, ARL6, ARL6IP5, ARMC1, ARMC10, ARMC3, ARMC8, ARMCX1, ARPC2, ARPC3, ARSG, ARSK, ASAH2, ASAP2, ASAP3, ASB4, ASCC2, ASCC3,
ASNS, ASNSD1, ATAD1, ATAD5, ATF2, ATF4, ATF6, ATF7, ATF7IP, ATF7IP2, ATG12, ATG16L1, ATG4D, ATG5, ATG7, ATL1, ATL2, ATMIN, ATOH1, ATP10A, ATP10D, ATP11B, ATP1A1, ATP1B1, ATP1B3,
ATP2A2, ATP2B4, ATP6V0A1, ATP6V1F, ATP9A, ATP9B, ATR, ATRIP, ATRX, ATXN7L1, AURKAIP1, AURKB, AZF1, B3GNT1, BACH2, BAG4, BAIAP2, BAMBI, BARD1, BATF, BBC3, BBS12, BCAR1, BCAS1, BCAS2,
BCAT2, BCHE, BCKDK, BCL2L1, BCL2L11, BCOR, BEND3, BET1, BICD2, BIN3, BIVM, BLCAP, BLNK, BMF, BMP4, BMPR2, BMS1, BNC2, BNIP1, BNIP2, BPGM, BRCA2, BRPF1, BRSK1, BRWD1,
BTBD19, BTBD9, BTD, BTF3, BTF3L4, BTG1, BTG3, BTN1A1, BUB1, BUD13, BUD31, BYSL, C1QL2, CABIN1, CABP4, CACHD1, CACNA1A, CADM1, CALCA, CALHM1, CALM1, CALM2, CALU, CAMK1D, CAMTA2,
CAPG, CAPNS1, CAPZA1, CAPZB, CARHSP1, CARM1, CARS2, CASD1, CASK, CASQ2, CAST, CASZ1, CATSPER3, CBLL1, CBX2, CBX4, CBX5, CC2D1B, CCDC124, CCDC136, CCDC146, CCDC150, CCDC158, CCDC25, CCDC28A,
CCDC33, CCDC57, CCDC6, CCDC66, CCDC77, CCDC85A, CCDC85C, CCDC86, CCDC88C, CCDC89, CCL14, CCM2, CCNA1, CCND1, CCNE1, CCNG2, CCNI, CCNT1, CCPG1, CCR4, CCS, CCT4, CCT5, CD14, CD180,
CD2BP2, CD300A, CD38, CD47, CD55, CD68, CD86, CD96, CDC14B, CDC23, CDC37, CDC42BPB, CDC42EP3, CDC42EP4, CDC5L, CDC7, CDCA5, CDCA7, CDH13, CDH6, CDIPT, CDK11B, CDK12, CDK13, CDK2,
CDK20, CDK3, CDK5RAP3, CDK6, CDK7, CDKL4, CDKN2AIP, CDKN3, CDO1, CDR2, CDS1, CDT1, CDYL, CDYL2, CEBPD, CECR2, CELSR3, CEND1, CENPA, CENPE, CENPH, CENPI, CENPV, CEP120, CEP135,
CFAP263, CFL1, CFLAR, CFTR, CGGBP1, CHAF1B, CHCHD1, CHCHD2, CHD1, CHD1L, CHD7, CHD9, CHEK2, CHMP2B, CHMP4A, CHMP4C, CHMP6, CHMP7, CHODL, CHORDC1, CHPT1, CHRNA9, CHST3, CIDEA, CITED1,
CIZ1, CLDN11, CLDN14, CLDN3, CLEC16A, CLIC4, CLIP1, CLK4, CLNS1A, CLOCK, CLSPN, CLTA, CLTB, CLYBL, CMKLR1, CMPK1, CMTM5, CMTM6, CNDP2, CNKSR3, CNPY1, CNTN1, COG2, COG5, COG6,
COL14A1, COL18A1, COMMD1, COMMD10, COMMD2, COMMD6, COPE, COPS4, COPS8, COQ2, COQ3, COQ5, CORO7, COX10, COX18, COX6A1, COX6C, COX7A2, COX7A2L, COX7B, COXFA4, CPEB3, CPNE5, CPNE9, CPPED1,
CPSF1, CPSF2, CR1L, CRADD, CRB2, CRCP, CREB3L1, CREB3L2, CREBL2, CREG2, CRH, CRIPTO, CRLF3, CRLS1, CRNKL1, CRNN, CRTC1, CRYGN, CRYL1, CRYZ, CSE1L, CSNK1G1, CSPG5, CSPP1, CSRNP1,
CSRNP3, CSRP1, CSRP2, CSTF2T, CTCF, CTDSPL, CTF1, CTLA4, CTNNB1, CTNNBL1, CTNND1, CTR9, CTTNBP2NL, CUEDC1, CWC22, CWC27, CX3CL1, CXADR, CXCL17, CXXC5, CYB561D2, CYB5B, CYB5D2, CYFIP1, CYP2S1,
CYP46A1, CYP7B1, DAB2IP, DACT1, DAG1, DAGLB, DAP, DAP3, DAPK1, DAPL1, DBNL, DCAF12, DCLK2, DCP1A, DCP1B, DCPS, DCT, DCTD, DCTN6, DCUN1D3, DDB1, DDC, DDHD2, DDX1, DDX10,
DDX18, DDX20, DDX24, DDX28, DDX31, DDX3X, DDX52, DDX55, DECR2, DEDD, DEF8, DENND2C, DENND3, DENND4B, DEPDC1B, DEPDC7, DERL1, DERL3, DGKA, DGUOK, DHCR7, DHH, DHRS7, DHRS7B, DHX15,
DHX16, DHX30, DHX33, DHX40, DHX9, DICER1, DIDO1, DIMT1, DLAT, DLG1, DLGAP3, DLGAP4, DLL3, DLST, DMAP1, DMRT1, DMTN, DNAJB9, DNAJC19, DNAJC24, DNAJC3, DNAJC6, DNAJC7, DNASE1L3, DNM2,
DNMBP, DNTTIP2, DOCK5, DOCK9, DOK5, DPAGT1, DPEP2, DPH1, DPH3, DPM2, DPP4, DPPA2, DPY19L1, DPY30, DPYSL3, DRC8, DRD3, DRG2, DSCAML1, DSN1, DSP, DST, DSTN, DTWD1, DUOXA1,
DUS3L, DUSP11, DUSP14, DUSP19, DUSP4, DUSP6, DVL3, DXO, DYNC1I2, DYNLL1, DYNLL2, DYNLRB1, DYRK1A, DYSF, DZIP1L, E2F7, E2F8, EBF1, EBNA1BP2, ECHDC1, ECHS1, ECT2, EDC4, EDN1, EDNRA,
EDNRB, EEA1, EED, EEF1A1, EEF1B2, EFCAB7, EFEMP2, EFNB2, EGLN3, EGR1, EHD3, EHD4, EHHADH, EIF1AD, EIF1AY, EIF2AK2, EIF2B2, EIF2B3, EIF3B, EIF3D, EIF3G, EIF3H, EIF4B, EIF4E, EIF4E2,
EIF4E3, EIF5A, EIF5B, EIF6, ELAVL2, ELAVL4, ELF2, ELMO1, ELMOD2, ELOF1, EMB, EN1, EN2, ENAH, ENC1, ENO1, ENOPH1, ENOX1, ENOX2, ENPP3, EPAS1, EPB41L2, EPB41L4A, EPCAM, EPHA2,
EPHA3, EPHA4, EPHB2, EPHB3, EPHX2, EPM2AIP1, ERBB3, ERCC3, ERCC6, ERCC6L, ERGIC1, ERH, ERLIN1, ERP27, ERRFI1, ESR2, ESYT2, ETF1, ETFA, ETNK1, ETS2, ETV3, ETV4, ETV5, ETV6,
EXO1, EXOC6B, EXOG, EXOSC2, EXOSC3, EXOSC4, EYA1, EYA3, EZH1, F11, F2RL1, F2RL2, FADS1, FAF1, FAIM, FAM110B, FAM114A2, FAM120B, FAM162A, FAM174B, FAM193A, FAM199X, FAM32A, FAM50B, FAM76A,
FAM81A, FANCA, FANCG, FANCL, FARP2, FARSB, FASN, FASTKD2, FBXL19, FBXO15, FBXO22, FBXO24, FBXO25, FBXO3, FBXO36, FBXO38, FBXO46, FBXO47, FBXO6, FBXO8, FBXW2, FBXW7, FBXW9, FCF1, FCHO2,
FDX1, FDXACB1, FDXR, FERMT2, FETUB, FEZ1, FGFBP1, FGFBP3, FGFR1, FGGY, FGL2, FGR, FHOD3, FIG4, FIGNL1, FKBP14, FKBP1A, FKBP3, FKTN, FLCN, FLNA, FLNC, FLT1, FMNL2, FNBP1,
FNDC3B, FNTB, FOXD3, FOXE1, FOXF2, FOXH1, FOXN2, FOXN3, FOXN4, FOXP4, FOXRED1, FRMD4B, FRS3, FRY, FRYL, FSTL4, FTO, FTSJ1, FUBP3, FUCA2, FUT9, FZD10, FZD2, FZD7, FZD8,
G2E3, G3BP2, GABPB1, GAD1, GADD45A, GADD45B, GADD45G, GALK2, GALNT10, GALNT2, GALNT7, GAN, GAP43, GART, GAS6, GATC, GBX1, GBX2, GCDH, GCLC, GCLM, GCM2, GCNT1, GCNT2, GCSH,
GDAP1, GDE1, GDI2, GEMIN4, GEMIN6, GFM1, GFM2, GFOD1, GFPT2, GFRA1, GGTA1, GINS1, GINS3, GIT1, GJA1, GJA4, GJB1, GJB3, GJB4, GJC1, GLB1L, GLE1, GLIS3, GLP1R, GLRX,
GLRX2, GLT8D1, GLYCTK, GMFB, GMPPB, GNAI2, GNAS, GNB2, GNG2, GNL3, GNPDA1, GOLGA3, GOLGA4, GOLGA7B, GOLGB1, GOLM1, GOLPH3L, GORAB, GOSR1, GOSR2, GOT1, GPATCH1, GPC4, GPHN, GPIHBP1,
GPN1, GPN2, GPR180, GPR19, GPR35, GPR37L1, GPRC5A, GPRC5C, GPT2, GPX5, GPX8, GRAMD1B, GRB7, GRHL2, GRHL3, GRIK4, GRIN2A, GRIPAP1, GRPEL2, GRSF1, GRWD1, GSK3B, GSS, GSTA4, GSTT2,
GSTZ1, GSX1, GSX2, GTF2A1L, GTF2E2, GTF2F1, GTF2F2, GTF3A, GTF3C2, GTPBP4, GTPBP8, GUK1, GZF1, HABP4, HADHA, HAND1, HARBI1, HAX1, HCFC1R1, HCK, HCRT, HDDC2, HDGF, HEATR1, HEATR5A,
HEATR6, HEBP2, HECTD1, HEG1, HELB, HELLS, HEMK2, HERC1, HESX1, HEXB, HEXIM1, HGSNAT, HHEX, HIBADH, HIF3A, HIGD2A, HINFP, HINT3, HIPK1, HIPK3, HK1, HLTF, HMCN1, HMG20A, HMGA2,
HMGXB3, HNRNPA0, HNRNPAB, HOMER1, HOPX, HOXA1, HOXB1, HOXB13, HPN, HPS3, HRC, HS3ST3B1, HS6ST1, HSD17B10, HSD17B11, HSD17B12, HSD17B4, HSD3B7, HSDL2, HSP90AB1, HSP90B2P, HSPA13, HSPA1B, HSPA4, HSPA4L,
HSPA8, HSPB1, HSPB8, HTATIP2, HTATSF1, HUNK, HUS1, HYAL2, IAH1, ID4, IDH2, IDH3B, IDI1, IDO1, IDUA, IER2, IER3IP1, IER5L, IFFO1, IFIT2, IFITM1, IFITM2, IFITM3, IFNA1, IFNAR2,
IFNGR1, IFT122, IFT56, IFT70A, IGBP1, IGF2BP1, IGFBP2, IGHMBP2, IGSF3, IGSF9B, IKBKG, IKZF5, IL12A, IL15, IL17RD, IL1B, IL22RA1, IL6ST, ILDR1, IMMP1L, IMMT, IMPA1, ING3, INHA, INHBB,
INMT, INO80, INO80D, INPP5A, INPP5K, INSM1, INSM2, INTS1, INTS4, INTS8, INTU, INVS, IPO11, IPO5, IPO7, IPPK, IQCK, IQGAP1, IQGAP2, IRAK1, IREB2, IRF2BP2, ISL1, ISM1, ISY1,
ITCH, ITGB1, ITGB3, ITGB5, ITM2B, ITPK1, ITPKC, ITPR2, ITPRIPL1, JAG1, JAM2, JAM3, JARID2, JDP2, JMJD7, JPH4, KANK1, KANK2, KANK4, KAT2A, KATNA1, KATNAL1, KCNH2, KCNJ2, KCNJ6,
KCNJ8, KCNN2, KCNQ3, KCTD12, KCTD3, KCTD4, KDM3A, KDM5A, KDM5B, KDM6A, KIF11, KIF13A, KIF13B, KIF18B, KIF20B, KIF21B, KIF22, KIF2C, KIF9, KIFC3, KIT, KLC2, KLF12, KLF13, KLF2,
KLF3, KLF5, KLF6, KLF9, KLHDC10, KLHDC8A, KLHDC9, KLHL11, KLHL12, KLHL20, KLHL25, KLHL27, KLHL8, KPNA2, KPNB1, KRAS, KRCC1, KRTCAP2, KSR1, KTI12, LAMA5, LAMC1, LAMC2, LANCL1, LAPTM4A,
LARP1, LARP1B, LARP4, LARS2, LAS1L, LASP1, LATS2, LAX1, LAYN, LBR, LBX1, LCK, LCP2, LDB1, LDHB, LDLRAD3, LEF1, LEKR1, LEPROT, LEPROTL1, LETM2, LGALS12, LGALS13, LGALS8, LGALS9,
LGR4, LHPP, LIF, LIFR, LIG3, LIMCH1, LIMS1, LIN28B, LIPC, LLGL1, LMAN2, LMBR1L, LMBRD1, LMCD1, LMNA, LMNB1, LMO2, LMO7, LMTK2, LNX2, LPAR1, LPAR5, LPAR6, LPO, LRBA,
LRCH1, LRIG1, LRP12, LRP4, LRP5, LRPPRC, LRRC1, LRRC2, LRRC27, LRRC34, LRRC49, LRRC57, LRRC8D, LRRC9, LRRN2, LRRN3, LRRTM3, LRTOMT, LSG1, LSM5, LSM6, LTV1, LUC7L, LUZP1, LY75,
LY86, LYPLA2, LYSMD2, LZTFL1, LZTR1, LZTS1, MACF1, MAD2L2, MAFF, MAGEE2, MAGOH, MAGOHB, MAK16, MAMDC2, MAML1, MAN2C1, MANBA, MANBAL, MANEA, MANSC1, MAP2K6, MAP3K14, MAP3K6, MAP3K7, MAP3K8,
MAP3K9, MAP4K1, MAP4K3, MAP4K4, MAPK1, MAPKAPK2, MAPKAPK5, MAPT, MARCKS, MAT2B, MATN2, MATN3, MAVS, MAX, MBD1, MBIP, MCC, MCCC1, MCL1, MCM2, MCPH1, MCRS1, MCTP2, MCTS2, MDGA1,
MDH1, MDN1, ME2, MED13L, MED16, MED17, MED18, MED22, MED23, MED4, MED6, MED8, MED9, MEIS1, MEIS2, MELK, MELTF, MEN1, MEOX1, MEP1B, METTL1, METTL13, METTL14, METTL3, MEX3B,
MFN2, MGAM, MGAT3, MGMT, MIB2, MICAL1, MIER3, MINPP1, MKRN3, MLEC, MLF2, MLH3, MLLT10, MLLT6, MLX, MMACHC, MME, MMP14, MMP24, MMRN2, MNAT1, MOBP, MOG, MORF4L1, MORN1,
MOS, MPHOSPH8, MPI, MPPED2, MPV17L, MPZL1, MPZL3, MREG, MRPL13, MRPL14, MRPL19, MRPL20, MRPL24, MRPL27, MRPL33, MRPL35, MRPL37, MRPL38, MRPL44, MRPL46, MRPL48, MRPL55, MRPS12, MRPS14, MRPS15,
MRPS22, MRPS23, MRPS30, MRPS33, MRPS9, MRRF, MRTO4, MS4A10, MSH3, MSH6, MSRA, MSRB2, MSX2, MTA1, MTA2, MTA3, MTAP, MTDH, MTF2, MTG1, MTHFD1L, MTHFD2, MTHFR, MTIF3, MTMR10,
MTMR9, MTPAP, MTPN, MTUS1, MTX2, MUC1, MYB, MYCN, MYL1, MYL12B, MYLIP, MYO18B, MYO1E, MYOF, MZF1, N4BP1, NAA10, NAA25, NAA30, NAA35, NAAA, NACC2, NAMPT, NANOG, NAP1L4,
NAPEPLD, NCAPD3, NCAPG, NCOA4, NDC80, NDFIP1, NDUFA12, NDUFA2, NDUFA5, NDUFA9, NDUFAF1, NDUFB11, NDUFB4, NDUFB6, NDUFB7, NDUFC2, NDUFS4, NDUFV1, NEDD4, NEDD9, NEK11, NEK3, NEK4, NEK5, NELL2,
NEUROD1, NF2, NFAT5, NFATC3, NFATC4, NFE2L2, NFE2L3, NFIB, NFKBIA, NFKBIL1, NFU1, NFYC, NGDN, NGF, NHERF1, NHLRC3, NHP2, NHSL1, NICN1, NINJ2, NIP7, NIPA1, NIPSNAP1, NIPSNAP3B, NKAIN4,
NKAPL, NKX2-1, NME5, NMNAT3, NMRAL1, NMT1, NOL10, NOL11, NOL12, NOL4, NOL7, NOM1, NOP10, NOP58, NOSIP, NOSTRIN, NOTCH2, NOXO1, NPEPL1, NPEPPS, NPL, NPR1, NPRL3, NPTX1, NPTXR,
NR2C1, NR2C2, NR2C2AP, NR4A2, NR5A2, NRXN2, NSD1, NSFL1C, NSL1, NSUN2, NSUN3, NSUN7, NT5C3A, NTF3, NTNG2, NTRK2, NUAK1, NUAK2, NUBP1, NUBPL, NUCB2, NUDC, NUDT12, NUDT5, NUF2,
NUFIP1, NUP107, NUP153, NUP205, NUP210L, NUP35, NUP43, NUP54, NUP85, NUSAP1, NVL, NXPH1, NXT1, NYNRIN, NYX, OAT, OAZ2, OCLN, OGT, OIT3, OLFML2A, OLFML3, OMP, OSBPL1A, OSBPL9,
OSGIN2, OSM, OSR2, OSTC, OSTF1, OTUB2, OTUD4, OTUD7B, OTX1, OTX2, OXGR1, OXSR1, P4HA1, P4HA3, PADI2, PAFAH1B3, PAIP2B, PAK1, PAK1IP1, PAK3, PAN2, PANX1, PAPOLA, PAQR3, PARD6B,
PARP1, PARP14, PARP4, PARS2, PAWR, PAX2, PBK, PBXIP1, PCDH1, PCDHB1, PCDHGA1, PCDHGA2, PCGF1, PCK1, PDCD5, PDCL3, PDE12, PDE4DIP, PDE6A, PDE6D, PDE8A, PDGFC, PDGFRL, PDHB, PDK3,
PDLIM1, PDLIM5, PDS5A, PDXDC1, PDZD4, PEF1, PES1, PEX13, PEX14, PFDN1, PGAP1, PGAP2, PGAP3, PGD, PGM1, PGM2L1, PGM3, PGPEP1, PGRMC2, PHB2, PHC1, PHF1, PHF21B, PHIP, PHLDA1,
PHOSPHO1, PHOSPHO2, PHPT1, PHRF1, PHTF1, PHYHIPL, PIAS1, PIAS3, PIF1, PIGB, PIGM, PIGN, PIGV, PIH1D2, PIK3C2B, PIK3C3, PIK3CB, PIK3CD, PIK3R1, PIK3R4, PIM1, PIN1, PIN4, PIP5K1A, PIPOX,
PITPNC1, PKD2, PKD2L2, PKDCC, PKNOX2, PKP4, PLA1A, PLA2G10, PLA2G7, PLAA, PLAGL1, PLCB4, PLCD3, PLCG2, PLCL2, PLEKHA2, PLEKHA5, PLEKHF2, PLEKHG1, PLEKHG3, PLEKHM3, PLK4, PLRG1, PLTP, PLXNB2,
PLXNB3, PLXND1, PM20D1, PMP22, PMS1, PNN, PNO1, PNPO, POC5, PODXL, POLB, POLD3, POLE3, POLI, POLM, POLN, POLR2D, POLR2E, POLR2J, POLR3GL, POM121L2, POMC, PON1, POP1, POP5,
POP7, POPDC2, POU3F1, POU4F2, POU5F1, PPID, PPIP5K2, PPM1A, PPM1F, PPM1H, PPP1R11, PPP1R14B, PPP1R15B, PPP1R7, PPP1R9A, PPP2R2D, PPP2R3C, PPP2R5A, PPP2R5C, PPP6C, PPT2, PPTC7, PPWD1, PQBP1, PRDM1,
PRDM14, PRDM2, PRDM9, PRDX6, PREP, PRICKLE2, PRICKLE3, PRICKLE4, PRKAA1, PRKAB1, PRKAG1, PRKCD, PRKCI, PRKCZ, PRKD3, PRKDC, PRKRIP1, PRMT1, PRMT8, PRP4K, PRPF18, PRPF38A, PRPF40A, PRPS1, PRR12,
PRR14, PRR5, PRSS22, PRSS8, PRTG, PSD4, PSMA1, PSMA2, PSMA3, PSMA6, PSMB3, PSMB6, PSMB7, PSMC1, PSMC3, PSMC4, PSMC5, PSMD1, PSMD2, PSMD3, PSMD6, PSME1, PSME4, PSMF1, PSMG3,
PSMG4, PSRC1, PSTPIP1, PTCH1, PTEN, PTGDR, PTGFRN, PTK2B, PTK7, PTN, PTP4A2, PTPMT1, PTPN12, PTPN13, PTPN14, PTPN18, PTPN21, PTPRJ, PTPRK, PTS, PURA, PUS3, PYCARD, PYGO1, PYGO2,
PYROXD1, QSOX1, R3HCC1, RAB11A, RAB12, RAB19, RAB21, RAB2B, RAB3GAP1, RAB3GAP2, RAB3IL1, RAB3IP, RAB4A, RABGAP1, RABGAP1L, RABL2A, RAD17, RAD51AP1, RAD9B, RALGAPB, RAN, RANBP10, RANBP17, RANBP6, RANBP9,
RANGAP1, RANGRF, RAP1B, RAPGEF1, RAPGEF2, RAPGEFL1, RARS2, RASA1, RASGRP2, RASL11B, RASSF10, RASSF5, RASSF6, RB1, RB1CC1, RBBP5, RBBP8, RBL1, RBM17, RBM20, RBM22, RBM25, RBM26, RBM28, RBM3,
RBM39, RBM4, RBM43, RBM45, RBM8A, RBMS2, RBMX2, RBMXL2, RBPJ, RBPMS, RBX1, RC3H1, RC3H2, RCAN1, RCCD1, RCOR1, RD3, REEP3, REEP4, RELA, RELL1, RERG, REST, REV3L, REXO1,
RFC1, RFC2, RFC3, RFK, RFX3, RFX4, RFX5, RFX7, RGL1, RGP1, RGS9, RHBDD1, RHEBL1, RHOF, RHOT1, RHOU, RIC3, RIC8B, RIMBP3, RIN2, RINT1, RIOK1, RIOK2, RIOK3, RIPPLY1,
RIT2, RMND5A, RMND5B, RNASEH1, RNASEH2B, RND3, RNF111, RNF114, RNF13, RNF135, RNF138, RNF157, RNF19A, RNF20, RNF32, RNF44, RNF8, RNH1, RNPS1, ROCK2, ROR2, RPA3, RPE65, RPL10L, RPL11,
RPL17, RPL22, RPL23A, RPL24, RPL27A, RPL28, RPL31, RPL35A, RPL36, RPL36AL, RPL37A, RPL38, RPL39, RPL3L, RPL41, RPL5, RPL6, RPL7, RPL7L1, RPL8, RPL9, RPLP2, RPP30, RPRD1B, RPS10,
RPS13, RPS14, RPS15, RPS15A, RPS16, RPS17, RPS18, RPS20, RPS24, RPS25, RPS26, RPS27A, RPS27L, RPS3A, RPS4X, RPS5, RPS6KA2, RPS6KA4, RPTOR, RRAGA, RRAGB, RREB1, RRM2, RRP1, RSL1D1,
RSPRY1, RSU1, RTEL1, RTF1, RTKN, RTKN2, RTN1, RTN4, RTN4IP1, RTN4RL1, RTTN, RUNX1T1, RUNX3, RWDD1, RWDD2B, RXFP4, RYBP, S100G, S1PR2, SAA1, SAAL1, SACM1L, SALL1, SALL4, SAMD12,
SAMD7, SAP30BP, SASS6, SAXO6, SBDS, SBF1, SCAMP3, SCAMP5, SCAPER, SCGB1A1, SCHIP1, SCN3B, SCNM1, SCO1, SCPEP1, SCRN2, SDAD1, SDC1, SDHAF1, SDHC, SDHD, SDR39U1, SEC11C, SEC13, SEC22A,
SEC22B, SEC23B, SEC24C, SEC61G, SEC62, SELENBP1, SEMA3E, SEMA4B, SEMA6C, SENP5, SERBP1, SERINC1, SERINC3, SERINC5, SERPINF1, SERTAD2, SERTAD4, SESN3, SF3A1, SF3A3, SF3B3, SFI1, SFMBT2, SFN, SFPQ,
SFRP1, SFXN3, SGCE, SGK1, SGMS2, SGTB, SH2B1, SH2D1A, SH3BP5L, SH3GL3, SH3PXD2A, SHC3, SHCBP1, SHE, SHISA3, SHISA4, SHKBP1, SHQ1, SIGIRR, SIM1, SIPA1L2, SIPA1L3, SIRT3, SIRT6, SIX5,
SIX6, SKAP2, SKIL, SLC10A7, SLC12A6, SLC12A7, SLC13A4, SLC13A5, SLC15A1, SLC16A13, SLC16A3, SLC1A3, SLC22A12, SLC22A23, SLC23A2, SLC25A1, SLC25A17, SLC25A19, SLC25A20, SLC25A22, SLC25A23, SLC25A30, SLC25A32, SLC25A38, SLC25A4,
SLC25A40, SLC25A43, SLC26A6, SLC29A2, SLC29A4, SLC2A7, SLC2A8, SLC30A9, SLC32A1, SLC33A1, SLC35B4, SLC35C1, SLC35F4, SLC35H1, SLC37A1, SLC38A2, SLC38A7, SLC39A10, SLC39A4, SLC40A1, SLC43A1, SLC44A3, SLC45A1, SLC46A2, SLC46A3,
SLC47A1, SLC4A1, SLC4A11, SLC4A3, SLC4A4, SLC4A7, SLC4A8, SLC4A9, SLC52A1, SLC5A1, SLC6A1, SLC6A2, SLC6A8, SLC7A1, SLC7A7, SLC9A1, SLC9A9, SLMAP, SLU7, SMAD3, SMAD6, SMAD7, SMARCAD1, SMARCAL1, SMARCC2,
SMARCD1, SMARCE1, SMC1A, SMC2, SMC4, SMNDC1, SMPD2, SMTN, SMU1, SMYD2, SNAPC3, SNF8, SNRNP200, SNRNP35, SNRPB2, SNRPD3, SNRPF, SNTA1, SNTB2, SNUPN, SNX12, SNX14, SNX18, SNX19, SNX24,
SNX33, SOCS3, SOCS5, SOD1, SORL1, SOS1, SOX2, SOX21, SOX4, SP7, SP8, SPACA3, SPARCL1, SPATA17, SPATA24, SPATA7, SPC25, SPDEF, SPDYA, SPEN, SPESP1, SPIC, SPIN1, SPINK4, SPNS3,
SPP1, SPRED2, SPRY1, SPRY2, SPRY4, SPSB2, SPTLC2, SPTY2D1, SRC, SRCAP, SRD5A3, SRGAP3, SRL, SRP14, SRP19, SRPRB, SSBP1, SSBP2, SSBP3, SSH1, SSR2, SSR3, SSR4, SSU72, ST14,
ST3GAL2, ST3GAL6, ST8SIA1, ST8SIA3, ST8SIA6, STAC, STAG1, STAM, STARD7, STAT1, STC2, STIM1, STK11, STK11IP, STK24, STK38, STK40, STOML2, STON1, STT3B, STX16, STX8, SUCLG1, SUGT1, SULF1,
SULF2, SULT4A1, SUMO1, SUN1, SURF6, SUSD2, SUSD5, SVIL, SVIP, SWAP70, SYN3, SYNGR2, SYNJ2, SYPL2, SYS1, SYT4, TACC2, TACC3, TACSTD2, TAF11, TAF15, TAF1D, TAF3, TAF6, TAF7,
TAF8, TAGLN2, TAL2, TALDO1, TAOK2, TAPBPL, TAPT1, TARDBP, TARS2, TATDN2, TAX1BP1, TAX1BP3, TBC1D1, TBC1D2, TBC1D7, TBCA, TBCD, TBCE, TBCEL, TBL1X, TBL3, TBP, TBPL1, TBX3, TCEA1,
TCERG1L, TCF12, TCF3, TCF7L1, TCFL5, TCOF1, TCP11L1, TCP11L2, TCTN1, TEAD1, TEC, TERF2, TERF2IP, TESK1, TET2, TEX14, TEX2, TEX9, TFB1M, TFF3, TFIP11, TFPT, TGFBRAP1, TGIF1, TGM1,
TGS1, THAP11, THAP7, THG1L, THNSL1, THOC5, THPO, THUMPD1, THUMPD3, TIA1, TIAM1, TIAM2, TIMM17A, TIMM22, TIMP3, TIPIN, TIPRL, TJAP1, TJP2, TLCD1, TLE1, TLE4, TLL1, TLN1, TLX1,
TM2D1, TM9SF1, TM9SF4, TMBIM4, TMC1, TMCO1, TMEM100, TMEM101, TMEM106C, TMEM109, TMEM11, TMEM126A, TMEM132D, TMEM138, TMEM144, TMEM151B, TMEM154, TMEM167B, TMEM170B, TMEM18, TMEM185B, TMEM186, TMEM203, TMEM205, TMEM222,
TMEM229A, TMEM26, TMEM33, TMEM38B, TMEM40, TMEM41B, TMEM42, TMEM44, TMEM47, TMEM51, TMEM59, TMEM60, TMEM80, TMEM87A, TMEM91, TMEM98, TMPRSS5, TMTC3, TMUB2, TMX1, TNFAIP6, TNFRSF13C, TNFRSF25, TNFSF10, TNFSF11,
TNFSF12-TNFSF13, TNIP3, TNK2, TNNT2, TNPO1, TNPO2, TNPO3, TNRC18P2, TNRC6A, TNS1, TNS3, TOB1, TOB2, TOM1L2, TOMM34, TOMM5, TOP2B, TOP3A, TOP3B, TOR3A, TPD52, TPD52L1, TPD52L2, TPM3, TPP2,
TPRA1, TPT1, TRAF1, TRAIP, TRAPPC5, TRH, TRIB1, TRIM2, TRIM25, TRIM27, TRIM35, TRIM56, TRIM7, TRIM71, TRIM72, TRIM8, TRIO, TRMT6, TRMT61B, TRNAU1AP, TRPC6, TRPM1, TRPS1, TRUB1, TRUB2,
TSC1, TSHR, TSHZ2, TSHZ3, TSKS, TSKU, TSPAN31, TSPAN33, TSPAN4, TSPAN5, TSPAN9, TSPYL1, TSPYL2, TST, TTC1, TTC14, TTC29, TTC3, TTC32, TTC39B, TTC7B, TTLL1, TTLL12, TTLL5, TTLL8,
TTN, TUBA1A, TUBA1B, TUBA1C, TUBA4A, TUBB2B, TUBGCP6, TUFM, TUG1, TULP1, TWIST1, TXN2, TXNDC17, TXNDC5, TYW2, U2AF1L4, UBA1, UBAC1, UBAP2, UBE2D2, UBE2I, UBE2QL1, UBE2S, UBE2V1, UBE4A,
UBIAD1, UBL3, UBOX5, UBR3, UBR5, UBTD1, UBXN10, UBXN7, UBXN8, UCK2, UCKL1, UCP1, UFC1, UFM1, UGGT1, ULK4, UNC50, UNC5B, UPF2, UPF3B, UPP1, UQCRB, UQCRFS1, UQCRH, UQCRQ,
URM1, UROS, USE1, USO1, USP15, USP19, USP28, USP38, USP39, USP44, USP45, USP46, USP48, USP53, UTF1, UTP23, UTRN, UVRAG, UXT, VAMP4, VAMP8, VANGL1, VANGL2, VAT1L, VCAN,
VDAC1, VEGFC, VGLL3, VMA22, VPS13B, VPS13D, VPS25, VPS33A, VPS53, VPS54, VPS72, VTI1B, VWF, WASL, WDHD1, WDR1, WDR12, WDR13, WDR18, WDR31, WDR33, WDR36, WDR37, WDR45, WDR47,
WDR5, WDR54, WDR5B, WDR62, WDR75, WDR76, WDR77, WDR81, WDR89, WDTC1, WEE1, WHAMM, WIPI1, WNT10A, WSB2, WSCD1, WWC1, XAB2, XBP1, XPNPEP1, XPO1, XPO6, XRN1, XRN2, XYLT1,
YES1, YIPF3, YIPF5, YIPF6, YPEL2, YTHDC2, YWHAH, YWHAQ, YY1, ZBTB1, ZBTB2, ZBTB34, ZBTB41, ZBTB45, ZBTB49, ZBTB6, ZBTB7C, ZC3H12A, ZC3H12B, ZC3HC1, ZC4H2, ZCCHC10, ZCCHC24, ZCCHC3, ZCCHC7,
ZCCHC9, ZDHHC13, ZDHHC14, ZDHHC16, ZDHHC5, ZDHHC6, ZDHHC7, ZFAT, ZFC3H1, ZFHX3, ZFP28, ZFP36, ZFP36L1, ZFP36L2, ZFP37, ZFP57, ZFP64, ZFP82, ZIC3, ZKSCAN1, ZKSCAN3, ZKSCAN5, ZMAT2, ZMAT5, ZMPSTE24,
ZMYM4, ZMYM5, ZMYND12, ZMYND8, ZNF541, ZNHIT3, ZNHIT6, ZNRF1, ZSCAN10, ZSCAN2, ZW10, ZWILCH, ZWINT, ZYG11B

Gene set: ASH2L-23239880-MESCS-MOUSE
Study: PMID:23239880
